Organism: Caenorhabditis elegans
Source: Alliance of Genome Resources disease annotations
Evidence codes: IEA electronic annotation

Associated genes (3):
- C53A5.17 (tRNA (guanine(37)-N(1))-methyltransferase): implicated via orthology, IEA based on TRM5 (Sce)
- isp-1: implicated via orthology, IEA based on UQCRFS1 (Hsa)
- T27E9.2 (Cytochrome b-c1 complex subunit 6): implicated via orthology, IEA based on UQCRH (Hsa)

Further genes annotated to more specific terms (9):
- ucr-2.2 (Peptidase M16 N-terminal domain-containing protein)
- R07E4.3 (Cytochrome b-c1 complex subunit 8)
- cyc-1 (Cytochrome c domain-containing protein)
- ucr-2.3 (Peptidase M16 N-terminal domain-containing protein)
- F45H10.2 (Cytochrome b-c1 complex subunit 8)
- ddl-3 (TPR_REGION domain-containing protein)
- ucr-2.1 (Peptidase_M16 domain-containing protein)
- bcs-1
- T02H6.11 (Cytochrome b-c1 complex subunit 7)

Disease: mitochondrial complex III deficiency
A mitochondrial metabolism disease characterized by impaired function of one or more of the proteins making up the mitochondrial respiratory chain complex III.
Identifier: DOID:0111139
Parent terms: is a mitochondrial metabolism disease
Child terms with annotated genes: mitochondrial complex III deficiency nuclear type 2 (1); mitochondrial complex III deficiency nuclear type 1 (1); mitochondrial complex III deficiency nuclear type 3 (1); mitochondrial complex III deficiency nuclear type 4 (2); mitochondrial complex III deficiency nuclear type 5 (3); mitochondrial complex III deficiency nuclear type 6 (1)
